# hsa-miR-378h

Organism: Homo sapiens
Source: DIANA-TarBase v9

Targets supported by HITS-CLIP (4):
PHB1, RBX1, EPRS1, ELL2
